Factor: OLIG2 (oligodendrocyte transcription factor 2)
Organism: Homo sapiens
Source: GTRD 20.06 (part 5 of 5)
Method: at least one ChIP-seq meta-cluster of the factor in the promoter, -1000 to +100 bp from the transcription start site

Bound genes, continued:
ENSG00000263620, ENSG00000188223, AL356488.2, SYT9, ECHDC2, CDCA8, RAC3, POLR1HASP, ETFBKMT, FXN, MEF2C-AS1, ENSG00000270775, SKP1, RNU5D-1, TENT2, FBXO33, YPEL3-DT, NOL3, PANX1, SH3TC2-DT, HAUS8, ENSG00000274922, ENSG00000255073, RRAS2, ZNF587,
RN7SL521P, ZNF680, DAW1, GPR68, AC015813.4, SLC7A6, ENSG00000253582, TMEM98, RANBP6, CAMLG, LUC7L2, DNPEP-AS1, NMNAT3, NFKBIZ, INHA, FSAF1, RGCC, AL139286.2, BMS1P4-AGAP5, DEDD, PCM1, RBM6, CALB2, BMS1, HMGB2,
ATP10B, ZMIZ1-AS1, DMAC2L, TBC1D32, SOX9, INVS, LINC02848, RUBCNL, GPT, GNB1, ENSG00000253966, B3GAT1, ARNT, SMIM10, CDON, NUCB2, GLMN, TRIM28, CAST, NSUN2, TADA3, NQO1-DT, LARP7, SLC31A2, CRIM1-DT,
ATG4A, FKBP1A, COMMD3, FBXO32, ENSG00000119812, Z99572.1, ASF1A, ZNF629, SNRPA1, MIMS1, LIPA, DRG2, U73169.1, SV2A, DCUN1D2, SLC25A44, TNPO1, DGLUCY, HS1BP3, PDXDC2P, STK17A, RLF, PDE2A, LINC02764, CHCHD1,
STK38L, P3H2-AS1, USP20, RP9, USP19, KDM5A, ETS1, SDR39U1, MIR4536-1, PRRC2B, CACNA1D, ENSG00000261202, CIZ1, AC104123.1, MAPK7, FAM222B, ENSG00000279811, DPH5, RASD2, AMFR, THBS4, GON4L, AC026620.1, RMDN3, PSG8-AS1,
ZMAT5, ENSG00000260018, NFIB, ZNF25-DT, MMP11, ENSG00000230091, SEMA4F, NMRK1, BIRC5, SRBD1, ENSG00000256632, ZNF836, HIPK3, VASP, GOT2, EPHA1, YARS1, SIAE, CMTR1, CCDC82, MEMO1P4, LINC02609, CHN2, MRPS31P5, EXOC8,
CHLSN, ITGB4, RPL26L1-AS1, CRELD1, ZNF10, MEN1, POLH, ZMYM6, HNRNPK, RNF135, RWDD4, WDR47, VPS11, ENSG00000225905, KBTBD6, CCAR1, RPL23AP7, CCDC9, ENSG00000216753, COX5B, SLC46A1, MAP3K11, FHIT, ZNF786, B3GLCT,
ENSG00000233797, TCEAL7, RPS25, SPARC, EFCAB12, A1BG, DBP, FKBP3, FBXO8, DYRK2, PPAN-P2RY11, SCHIP1, LRRC40, ATRX, TSFM, PLSCR4, VAMP3, DHTKD1, ENSG00000279063, ENSG00000226028, SDHC, RNF122, AC002094.4, RDX, FBXO38,
SEPTIN4, TMEM230, TRIM46, MMAB, SYNRG, IGFBP7, MEI1, MORN4, SCD5, ATP2C1, CEP126, AC068724.1, SLC25A1, GPRIN1, ELAC2, CHCHD10, ENSG00000223508, RGS2, AC096677.2, LOC154449, TTLL12, PDS5B, COX4I1, JMJD4, RUSC1-AS1,
MIR3178, RPSAP31, STAM-DT, CRB1, AC005972.1, FAM86GP, ASL, SPICE1, CYLD, LINC03048, OMA1, DDX59, ENSG00000277108, VIRMA-DT, INKA2-AS1, CACTIN, MICU1, AK6, LOC100422513, E2F3, ENSG00000260371, GLB1L, CLPP, LOC101927572, WDR48,
ANKRD35, ENSG00000260778, RBP1, ZNF691, FIP1L1, THNSL1, HEBP2, AL354892.1, A1BG-AS1, ENTPD4, POFUT1, RASSF7, GLOD4, PACRG, ENSG00000249773, IRAK1BP1, RAI14, ZNF384, EDRF1, CDC14A, TSC1, SPATA17, ACSL3, MEA1, PTPN9,
ENOX2, GLB1, COA8, PCID2, L3HYPDH, MRPS23, FZD4-DT, DDIT4, PLIN2, AC009063.3, ENSG00000272389, TSPAN10, SYNGR4, NLRX1, CCDC15, MMS22L, NCOA6, ZNF37A, MAST4, PAN2, ENSG00000283332, DNAAF5, GPT2, CACNA2D2, SCAPER,
SLC16A1, HHIP-AS1, RORA-AS1, SIRAL2, TAF3, FBXO45, TMEM86A, RCN2, PRPF39, TAF7, PPP6R2, HIVEP2, RAD51D, TMEM254, ENSG00000224418, ENSG00000283549, ZDHHC14, MED25, IGFBPL1, DMD, MAF1, HDAC6, PLEKHH1, DLD, HPRT1,
HROB, TIMM13, CHRD, NXPH3, HES4, RAB11FIP4, TP53RK, LLPH-DT, ENSG00000261242, PCBP1, AC233992.3, RBKS, BEND6, L3MBTL2, TTC7B-AS1, ARID1A, PIM1, NT5DC3, NDUFS3, ANO7, MBTPS1, ENSG00000223797, TMSB10, PRC1, ENSG00000259753,
ENSG00000236677, SNORD12C, SAMD12, CCT5, NR2F6, MIR22HG, UBE2E1, IFT52, CATSPERG, MICU2, DUT-AS1, MRPL34, FBN1, SAMTOR, GJC2, FBXW11, GORASP1, TMEM231, BMP2K-DT, PRUNE2, ATXN1L, RRAGC, ZC3H3, SEC24C, ENSG00000255139,
CSPG5, CDKN1A, DDX39B, ZNF140, ZNF136, EBF2, GPD2, PSEN1, NEUROG2-AS1, SCN3B, PLPP5, SPECC1L-ADORA2A, GDAP2, ENSG00000215158, PAQR4, SYT7, LTV1, BRI3, HSPBP1, METTL16, ZNF551, THAP9-AS1, CHIAP1, IFT81, RAP1A,
ENSG00000254762, COMMD6, IER5L, ASPNAT, STARD13, MRM1, UBE2H, PAPOLG, KLHL2, WIPF2, GPC5, ZNF713, LLGL1, PDE5A, PDGFRB, MMD2, AC008443.4, GORAB, RPL19, TP53INP1, PTENP1-AS, H3P3, ZGPAT, ARL1, TRIM9,
PLEKHM1P1, MUS81, NUP188, PIPOX, SPG21, YME1L1, HNRNPR, DALRD3, TMEM229B, AKAP7, AC127522.1, ALDH3A1, AL359258.2, ADK, XIAP, DCAKD, HMMR, ENSG00000237021, TTC5, LINC01353, SMCR8, TRAK1, TNFSF9, UPF1, SPOP,
SYMPK, RNF138, ENSG00000237276, Z97653.1, LINC00665, LOC124904695, TRMO, RAP1B, MSH5-SAPCD1, NAA50, LOC105372480, PSMC3, ROCK2, TMCC1-DT, FASTKD3, CFAP251, AC126763.1, OTUD6B-AS1, MFF, ZNF45, SLC43A2, VPS33A, ENSG00000276185, GPHRA, MECP2,
CSE1L-DT, TRIOBP, ZNF205, JRKL, WFDC1, TNK2, ENSG00000254670, BORCS5, PSD, GEN1, NBPF1, CHST11, INTS13, GOLPH3L, GRIN2A, UBE2Z, XPO5, IL40, CLN3, PDLIM3, FBXO42, ARL4C, ATG10, JUN, PTCD2,
ENSG00000240429, PADI2, AC117394.2, MYORG, FAM174A, CHN1, NAALAD2, GUK1, SEMA6A-AS2, LNCOC1, ABCB8, ZNF398, MIF4GD, MACO1, C1D, LOC124900217, C9orf78, ENSG00000260493, ENSG00000223768, AGAP2-AS1, IRAK1, DNAJC19, ATF4, ZNF488, ENSG00000268784,
SUDS3, IFI6, AP006621.1, FBXO15, COX10-DT, OLIG2, CYB5R1, KCMF1, ETFA, TMEM167A, AC090527.3, MCAM, UBL7-DT, ENSG00000224786, IRF9, ZNF77, OSBPL8, NUBPL, ATP5MC3, WDFY1, ZDHHC18, DYNC1I2, GAS6, BFAR, CPT1C,
RPL10, ZNF132, LINC01411, SPMAP2L, AL132801.1, SPATC1L, PSTK, C22orf23, AL645941.1, GPC1, FADS1, ENSG00000198211, LAS1L, RABIF, HNRNPM, AGL, HNRNPU, STK17B, PKN3, EPS15, MISFA, AKAP8L, TAMALIN, SARS1, GLI3,
LOXL2-AS1, ENSG00000245322, FRA10AC1, DDX55, NEDD8, AKAP5, GLIS2-AS1, RNU11, GPR176, KSR2, RNVU1-2A, CHST12, CPEB4, LIN7B, RSPH1, AC026471.1, BACC1, ZBTB41, GAR1, MMP16, GMNN, RPIA, RTKN2, ZNF335, LOC101929609,
MT-TV, ACAD8, UBE2V1, ENSG00000256925, DDX5, CFAP69, OSTM1, SENP6, TXN2, YIPF7, SS18L1, PRUNE1, HM13-AS1, FBXL17, LMNB1, PFKFB3-AS1, SMDT1, NBPF3, SRSF6, ENSG00000250299, NLE1, ENSG00000277922, SCX, INPP5B, VGF,
C22orf46P, RASL10B, SMC6, ENSG00000233203, DBNDD1, SELENOF, TMTC2, BAK1, CCDC47, BHLHA9, ZBTB11, DNPEP, FAM120AOS, ZNF253, CFAP119, KCTD2, CDC42EP4, NUDT19, LOC105376060, ZNF100, KIFBP, GTF2A2, MRPS16, DHFR2, LINC02731,
DNAJC4, ENSG00000181135, PRTFDC1, AC012313.9, TOMM5, RNASEH2C, TP53I13, BLOC1S4, PCMTD2, SLC35A4, LOC124901405, RHNO1, ATP6V1B2, ARMH1, BDKRB2, PPP1R12A-AS1, NOC2LP1, CCDC169, ENSG00000234323, CTU2, ENSG00000275646, KCTD14, IFT74-AS1, PHKG2, PACC1,
TPM4, MAP2, HSPA1A, TXN, TRAPPC1, MED12, ENSG00000267144, TRMT6, ENSG00000264589, PRH1, ZNF554, WDR44, C1orf198, AC004771.3, AC023509.3, LAMTOR1, TTC9-DT, RABGGTB, YWHAQ, CABLES1, ZNF557, HAUS5-DT, FRMD6, TMEM184C, BLCAP,
DOK6, CLDND1, JARID2-AS1, ENSG00000231441, SNAPC1, ENSG00000270316, SIRT7, MAGOH-DT, AP001412.1, GOLM2, CRAT, VCF1, CAPN10, ENSG00000255145, ENSG00000272162, HDAC11-AS1, SYT14, AC103591.3, CEP89, SCARNA17, BBC3, SNX7, MT-ND1, CDK18, SLC6A15,
ZNF667, R3HDM1, PCBP4, ARHGEF25, BRPF1, OSCP1, DFFB, ATP6AP1, PIH1D2, SSU72, FBXL9P, DCAF4, STIL, PCLAF, ENSG00000279491, TXNRD2, RGL1, ARL4A, CYB561D1, SS18L2, CSNK1G2, TMA16, H4C3, BRCA2, KIF19,
SPECC1, RPL13A, AC018653.1, GDAP1L1, GGNBP2, ENSG00000203706, HLA-DMA, KAZALD1, USP34-DT, SRSF5, DCXR-DT, HMGCL, ZNF699, AC008438.2, FENDRR, MRPL37, SRXN1, RCE1, LRRC24, ZFTRAF1, ENSG00000266050, ENSG00000256206, AAMP, LINC01970, NUBP1,
DOLK, CDK5, AP001269.4, AC005329.3, TRPS1, TLK2, HSF4, ABHD16A, URB1, BTBD16, DNAAF9, HPCA, PPDPF, VAMP2, PITPNA, COX10, NRXN1, CHRNB1, ENSG00000250644, MOB3A, ALDH2, HSPB1, AP000936.1, VPS9D1, ZNF677,
RXRA, KRIT1, SLC39A3, CATSPER2P1, RAP1GAP, SHBG, DAP, MAN2B1, REEP5, TMEM42, PRKACB, TIMM22, CFAP54, DPY19L2P3, ENSG00000215483, DHX9, FAM110A, MTFR1L, MKRN2, AC135178.4, UBAC1, QTMAN, TBC1D24, BDNF-AS, MRPS10,
NAGA, EEF1E1, AC010487.3, STX17, CELF1, RELN, ERCC8, ADD3, ENSG00000255085, IDH3A, LOC112268270, MEF2A, CDC34, RNF19A, SPACA9, QRICH1, AL035420.3, MTMR7, SRD5A1, ARF4, PACSIN2, CPSF4, MIR625, GPD1, ISY1-RAB43,
SQLE, FAHD2A, AC120036.4, PDIA3, PEAK1, DEAF1, DNAJC24, ENSG00000260729, RAB35, DYNLL1, RAB43, ADAR, PPP2R5E, VPS16, ZNF835, MIGA2, PEX13, AL450344.3, ZNF608, NHERF2, SERP1, CRTC3, TRPM7, COX6B2, ENSG00000246877,
EPOR, ABLIM3, FBXL18, ATAD3B, NBPF11, AC068831.6, TTC3, ENSG00000197536, POU3F1, UBE2J1, IFT88, SEC63, AC027682.6, ACADSB, CES2, TRIT1, NBPF15, CECR2, TM9SF3, RAB5C, CREG1, TMEM214, BRSK1, ZNF542P, MALT1,
NDUFC1, ATP6V1E2, PI4K2B, SAT1, ETFDH, ENSG00000242849, RIPK1, ZNF681, ENSG00000258569, THRA, ZNF737, KDM6A, ZBED6, ZNF513, BX323046.1, ZNF232, ENSG00000274884, ARRDC2, KCNH2, ENSG00000250061, RPL32, ING3, ENSG00000254692, NID2, NDUFA10,
TLCD5, SBNO1, TAB1, AKAP1-DT, PIGT, MIR3190, ZBTB7A, ZNF20, IFNAR2, TMEM67, ENSG00000281501, TRAP1, ENSG00000228624, ANKRD6, APIP, SREK1IP1, ADAM23, RAB11B, KIF25, PDGFA-DT, SMARCA2, BCL2L2-PABPN1, UCHL5, POLR2F, ADAP1,
SLC60A2-DT, MLXIP, SOX13, DGKG, TMEM50B, CCDC167, TIAM1, AC113382.2, ERBIN, MAST1, CDKN3, GFOD3P, ETF1, IQCH-AS1, HDAC11, RRP1, EFCAB5, LOC107986277, MBOAT2, LINC02987, ABTB2, CPEB3, EPN2, CETN3-AS1, WWTR1,
TCTN2, SLC4A2, PTBP3, FBXL4, NEAT1, AC125494.1, IFT27, UBC, ANKHD1, PDSS1, LINC01003, ZNF334, MMACHC, LOC124909376, PCMTD1, GNAS, UBXN2B, ENSG00000213904, GSTZ1, ENSG00000224032, LOC101927609, EOLA2-DT, RSL1D1, PPM1A, GALNT12,
TCP11L1, VPS13C, ALDH1L1, TCERG1, SEC14L5, ENSG00000229582, AGA, NR0B1, ENSG00000226859, TMEM54, POU2AF3, ENSG00000175170, USP9X, ZNF764, BRD2, STRADB, PRIMPOL, LBHD1, GXYLT2, MAIP1, LINC01140, ENSG00000280129, DMAP1, IST1, GTF2IP12,
CYP4V2, XBP1, ENSG00000253720, POGLUT2, ARPC3, ZNF232-AS1, ZNF778, NUDT9, PLXNA4, ENSG00000245750, FHOD1, TIMM50, HIRA, DERL2, NDUFAF3, TMEM18-DT, PRPF18, ENSG00000271576, CBX5, MIR132, DENND6A, TCEA1, AL512598.1, U47924.2, TAF6,
MORC2, FASN, ACVR2B, SETMAR, AL035425.2, GNPNAT1, GPD1L, ANKFY1, LINC02980, ENSG00000274605, PRDM10-DT, SCAMP1, LRP4-AS1, CLMN, CNIH2, ENPP1, SORCS2, ENSG00000253603, AL512288.1, KXD1, ANKRD27, C17orf114, JAKMIP1-DT, RNY1, ENSG00000260213,
AC020659.2, POMGNT1, ERRFI1, ENTREP2, PDIA6, RNPC3, EGR1, LINC01359, SLC44A2, RNPS1, SLC38A12, PITRM1, LIX1, TMEM150A, RAB18, C1orf35, FOXP4-AS1, EFR3A, PPAN, HEBP1, CCN1, B4GALT6, ZNF235, PDZRN4, ABHD1,
ENSG00000257052, C16orf46, PPP2R1B, ATG101, HSP90B1, PSME1, ENSG00000251635, ARHGEF17, FPGS, KDM2B, DSTN, DYNLT1, GALNT18, PLAAT5, FRMD3, ENSG00000253669, EHD3, LRIG3, RNU6-7, TBC1D8-AS1, PGBD5, RGS5, MFAP1, SFR1, LIMA1,
LOC105372295, ENSG00000223653, HSF1, SCAMP5, HENMT1, RHOT2, LINC02352, LOC124909425, DLG2, TMEM120A, YWHAZ, H2BC21, RAB28, IZUMO4, PIGC, ENSG00000249485, SLC25A27, AVPI1, NSMCE2, PAK1IP1, AC009309.1, TMEM175, POLE3, TPTEP1, FGD5-AS1,
CLCN7, PHF12, GADD45GIP1, ESD, TMSB4X, ARHGAP21, EXO1, KBTBD7, TNS2-AS1, IFT56, AC103952.1, YIF1B, ZNF468, POC5, MIR191, CUL2, HAUS2, PREB, CS, SNORA24, IRAK2, MAN1A2, TBL1XR1, RGP1, MTMR2,
LINC02722, BKGD, THAP7, ENSG00000254553, ZC3H7A, ENSG00000279212, ZNF605, USP22, FLYWCH1, ADA, TRIM2, SLC1A5, ADO, SLC39A11, ACYP2, RPS8, CIDECP1, FUOM, TIMM44, TOMM20, NELFA, H1-9P, LRRC4C, IDH1-AS1, PMS2P3,
NUDT22, AP001970.1, METTL4, FAM184A, TIPRL, ENSG00000271991, SDC4, CCSAP, ZNF383, NIN, PPP1R21, POU6F1, CNDP1, ING5, BMAL1, SLBP, FRYL, RBPJ, CX3CL1, ARRDC1, TIMM10B, UMPS, PIWIL4, IGFLR1, AC104564.2,
ZNF709, PSMC1, QKI, LRRC42, KCND3, ZFYVE1, CELF2, ENSG00000227775, AC022916.4, AF127577.3, NIFK, SIPA1L1, LRRTM1, FAM221B, RPS26, NEK6, RASAL2-AS1, ARRDC4, SUMO1, ZSCAN30, ENSG00000264834, ENSG00000258881, OAZ3, NDUFB11, SLC12A4,
FTX, RPS6KB2, ATP5ME, BLACE, PRR11, PRKCQ, EMC2, TPT1, PURG, POPDC1-AS1, VIRMA, DYNLT2, RAI1, SRP54, ENSG00000230084, SLC38A2, CBLN3, AC023790.2, PPP6R3, SDHAF1, PSMB3, ENSG00000213204, MIR4757, ITPR1-DT, MIR4729,
COMMD1, SRRM5, ITFG1, CREB5, IGDCC3, ATP5MGP3, COL18A1, ENSG00000227540, MANEAL, RPL23AP82, WDR18, LETM1, TP53I11, WDR33, POLK, PCNX3, RGS10, LOC105369728, ARHGDIA, FEM1C, CDCA4, BORA, MRTFA, ENSG00000257839, ENSG00000279901,
NPM1, FBXO34, BANF1, ENSG00000228616, CLTC, RIMKLB, NEK8, CHPF, NSD3, ENSG00000251405, LOC107984643, ODAD3, ENSG00000266036, ENSG00000176912, AMMECR1, AC092279.1, RIGI, ETAA1, AP003419.2, MIR600HG, NR1H2, CITED1, BTBD3-AS1, FER, LOC124902280,
ENSG00000204860, KCNK1, WARS2-AS1, MBNL2, IL10RB, PHC2, TLR6, MLYCD, LINC01990, LOC100128093, PNRC1-DT, CMTM6, RPP14, SLC24A4, TMEM109-DT, CLSTN3, FUCA1, HERPUD1, RCOR1, NIPA2, PASK, HAUS3, LOC124900426, FAM227A, SLC35B1,
PPT1, ENSG00000283411, CPNE1, CXXC5, ERC1, GLTP, FBF1, YPEL5, TMEM63A, KRT8P12, ARHGAP5, JAGN1, USP8, TMED7-TICAM2, CCNO, YIF1A, DDX25, ENSG00000260249, EIF1B, FDFT1, WDR20, LOC107984948, HIF1A, SEPTIN7-DT, ARHGAP17,
PID1, KCNMB4, BAIAP2, CTIF, TECPR2, LNC-LBCS, PATL1, ELL2, GCAT, AL139384.2, CADPS2, ENSG00000162840, ENSG00000282840, RCC2, P2RX6, LRRFIP1, LOC105372435, EHMT1, TLR3, PRDX2, COPG2, UQCC1, MIR5188, CDK19, C8orf33,
LZTFL1, UBXN11, PFDN6, DLG1, CHCT1, COA6-AS1, LAMTOR2, ENSG00000273432, MIR1207, ADCK1, MRPL22, H4C1, ENSG00000247324, SLC12A5, DECR1, COPG1, RNASEH1, ITFG2, R3HDM2-DT, NEU1, RNFT2, SAAL1, LMF1-AS1, COX19, CPAP,
ENSG00000279539, COL1A1, RPLP0, ENSG00000272967, TMEM229A, GPIHBP1, FKBP5, RTN1, PRH1-PRR4, FAM162A, GABPB1, PAXIP1, RAD17, GRWD1, CABP1, CHRNA7, ZNF121, ADAT3, ZNF56P, RABEP1, ATP1A1-AS1, EXOC1, ZNF501, DNMBP, GARNL3,
SNX13, AP002433.1, DVL1, TENT5C, EDEM2, PDP2, DPH6-DT, ZNF687, PES1, WDR90, BAG4, TRIM3, RACK1, CDIPT, HDHD3, SLC25A45, MOV10L1, WDR59, LZIC, ADIG, MAK, ARK2C, PRDM16, RWDD1, DRC3,
FGF22, ENSG00000238123, SH3PXD2B, ALKBH5, HNRNPA3, NCAPH, PPP4R3B, ENSG00000266933, KANSL1L, C8orf76, TMEM179B, ZBED5-AS1, SHCBP1, KRI1, RRAD, ENSG00000257921, SHB, ENSG00000235354, SKI, USP38, PCF11, ENSG00000254779, ENSG00000231827, CCDC102B, YJU2,
BCDIN3D-AS1, NFIX, DNAJB1, TMEM278, PGM2, AK3, WHR1, MIPEPP3, SETD6, POP7, H2BC3, CIRBP, MAML3, SNORD95, ZNF112, TMBIM1, PITPNB, NACC1, PTDSS1, CRTC1, ENSG00000267594, SHOC2, TMEM139, ZNF74, SCAMP3,
ENSG00000250222, NDRG4, GET1, ENSG00000267477, LINC00680, RPL18, NSL1, PTGES2-DT, C10orf88B, KIF16B, ZNF175, ALDH3A2, RYK, PLEKHM1, SHANK2, CBR4, SUGT1, SNCA-AS1, ZNF66, ULK1, HNRNPH1, RALY, LIMD1, MT-ATP6, ENSG00000256566,
HCFC1, CHRNB2, PUM3, TMEM176A, TCEANC2, ACTG1P25, PSCA, ENSG00000243501, ERAP2, ETV3, IFT38, VBP1, ALKBH8, NFKBIB, LINC00877, AC006449.6, CHML, CCDC138, TMEM14B-DT, NATD1, EIF4A1, PPP1CA, ENSG00000272562, CENPS, CMC2,
BRD7, TMEM33, AL132642.1, NGLY1, INPP5A, EIF4G3, MINCR, UBN2, PACS1, CHAF1B, SNURF, SERTAD1, MAT2A, MRPS11, EXTL3, ENSG00000221990, SMPD2, SPINT2, ECPAS, ANKHD1-EIF4EBP3, CHMP4A, KHSRP, PPP2R5A, PI4K2A, SSR2,
LRP8, TNIK, PINK1, BTF3, RIPK2, SKIDA1, PHF20L1, PPIP5K2, MLF1, POPDC3, MORN5, ERF, ENSG00000227487, RNVU1-2, TTLL11, EP400P1, AGPAT1, FMO4, ARHGAP12, SRR, FN3KRP, HSD11B1-AS1, MMUT, ENSG00000275645, ENSG00000157306,
LINC00869, SEC13, TEX2, VAMP4, ERI1, PLS1, ENSG00000259784, CISD1, OSTC, HMSD, ENSG00000254860, OSER1, PTPRA, ZKSCAN1, KIAA1328, PTCD3, ENSG00000261485, REXO2, SNORD54, MOB3B, CYC1, ITGB7, LINC01285, ENSG00000255236, LINC00662,
MRPS33, FCHO2, ENSG00000279243, AL034548.1, DUSP15, DNER, TMEM9B, MAN1C1, FRG1HP, TOP3A, GID4, SANBR, RSPH3, TCTN1, ZFP36, FAM131A, TMT1A, PKP3, CTDSPL2, LYRM9, PYGB, SLC25A32, MIPEP, LNPEP, C11orf24,
PFN1, RFNG, HTT, AP000347.2, SOBP, CREB3, ATP11C, LRP11, PGLS-DT, NBN, AC100788.1, FAM111B, LINC02018, INTS10, GLYATL1, TNRC6B, ENSG00000234336, ENSG00000280040, TMEM72-AS1, ENSG00000213160, AL158211.3, FKRP, CLK3, BBS2, BMF,
BUB1B, NUDT21, FYN, NIPAL4, UGGT1, PYROXD1, SLC3A2, AC021016.3, JARID2, NCSTN, FAM21EP, TMEM45A, ZFP36L2, EME2, SYNM, FAM135A, GNAI3, ANKRD52, SYNGR3, ZKSCAN5, ENSG00000273724, FAM20C, VPS18, ENSG00000262099, ARID3B,
HERC2P2, HIP1, ADAM11, ST6GALNAC4, IQCK, CMPK2, MTPAP, METTL22, SRP19, SKA2, ARHGAP4, FBXL5, ENSA, CKAP2, RASSF8-AS1, TOMM34, SLC1A3, SLC25A53, PRXL2C, TP53INP2, ENSG00000230731, SLC35F2, ENSG00000230992, JPT2, AKIRIN2,
NGFR-AS1, DGKE, ULK2, BABAM2, EIF4E2, INTS9, AL355490.2, AC079174.1, PHYH, RAB3D, SCLY, ZNF775, PARN, GXYLT1, LINC02028, UEVLD, FTL, PPIL1, AC093152.1, ZMYM2, GLS2, AGT, ENSG00000283321, LINC02709, C1orf52,
GAS6-DT, MIR584, PPP1R7, RN7SL2, ENSG00000226803, GSDMA, ANKH, SQLE-DT, C7orf25, CYP39A1, RBM11, RNF185, NSD1, SNHG1, ANP32B, TRGV7, SLC39A10, SSR1, AP002478.2, ZFP28-DT, C1QBP, PDK2, ENSG00000283619, RUNDC3B, SPPL2B,
TMEM203, ACVR1, AC134043.2, SLC36A1, RPS29, PTGES3, TAF1C, LPXN, GPR75-ASB3, AC018730.1, EIF5A, NMBR, ENSG00000280161, AL031848.2, ENSG00000279673, USF1, SCAI, ZIK1, PGAP3, DIO2, LTO1, GPR199P, IFT20, DPH3, ACP2,
CLIP1, ENSG00000251445, POLR3B, NT5M, SP4, TNFAIP6, KLHDC4, HHATL-AS1, CHKB, GTF2A1-AS1, SLC26A6, ENSG00000261595, RPLP2, SCML1, ARFGEF1-DT, SBNO1-AS1, RCOR2, CCNT2, IZUMO1, CYB5D1, CHMP3, AC027031.2, AFTPH, CTTN, AL359878.1,
ENSG00000232736, UTP25, AL021707.3, ENSG00000205534, PCDHGC3, CASK, SLC33A2, GET4, ALKBH4, USHBP1, HMG20A, MFSD1, ME2, INTS3, ENSG00000280277, SUGCT, PLEKHG3, ENSG00000231881, SLC12A6, ZNF704, TAF8, ZFP82, EPB41L2, SNRNP48, ZMYND8,
TLE5, CMTM5, OTUD6B, DTD2, ESPN, OSBPL1A, PELP1, MBIP, TMEM38B, RPUSD4, HLCS, WDTC1, GAR1-DT, TGFBR3, NEIL2, ISY1, CDK5R1, TLE1-DT, ATP6V1G1, MOG, AC099508.1, MIRLET7IHG, NUP133, EEF2K, USP45,
STAG2, COPS5, PHF5A, TMEM176B, LPAR1, GOLGA8B, WDR17, WARS1, MOBP, LPGAT1-AS1, CFLAR, ZBTB25, HMGN5, ABLIM2, PXMP2, ZC3H12C, SAP30L-AS1, SCFD2, NFYA, AIG1, PLA2G12A, GCA, NQO2-AS1, ZNF528, MLKL,
AC010223.1, IRF2BP2, NASP, OPCML, ING4, M6PR, PTGR2, PPFIA1, AK7, ENSG00000196826, JAG1, KLF5, BDH1, DUSP12, HOXD1, HDGFL2, MDH1, CCT6B, LMBR1L, NDC80, DSEL, ZNF675, WDR87, GAPVD1, VTI1A,
METTL26, ZNF280C, SLC12A2, PRPF19, UFD1, AC008403.3, ZBTB44, RAF1, LRRC37A3, CRISPLD1, PRRT1, MMADHC, LNX2, ST3GAL5, PDE2A-AS1, LURAP1, EMC7, ECSIT, STIP1, CCNJ, SMURF2, ZNF585A, ENSG00000261886, UBAC2, PREX1,
ENSG00000269514, GSR, ZFAND2A, ENSG00000166848, TBC1D10B, ATG9B, GTF2H4, ABCD2, SNAP29, HDGFL3, DOCK10, FAM161B, LOC124904890, KMT5C, TXNRD3, COXFA4, KLRG1, RARA, GLA, ENSG00000259843, VAC14, CDK8, R3HCC1L, IDI1, MT-CYB,
JOSD2, RGS12, ENSG00000236519, SLC25A28, RNY4, ENSG00000203709, ZFP62, DHRS12, MT-ND4, ENSG00000271380, RABL3, AL161729.1, FOXP1, PRICKLE2, ZNF738, LRRC3B, PTPRJ, OAZ1, PRKCD, AL160291.1, ZNF415, CAPZA2, WDR55, FGGY, USP32,
BX470209.2, SMG1, MDS2, SNAPIN, STOML1, MRI1, PTP4A2, MAP7D1, POFUT4, RANBP1, TMED9, CHST6, ENSG00000267340, TRAF2, RPL26, AC079447.1, DDX60, ANKRD28, BRD3, SIK2, ENSG00000270607, HCFC2, RPS4X, ENSG00000279613, BAG2,
DTX3L, PCDH17, MTHFD1, TMEM170A, VMA12, NDEL1, RAB24, LINC02166, HACD3, EPHB1, REXO4, AC083843.2, MAEL, MANBA, TUBA1B, UQCRC2, CREBBP, NONO, FIRRM, ZNF76, PYM1, SNRPB2, NTNG2, SCO1, MCM9,
PHF21A, UQCC4, ENSG00000149557, CAMTA1, PPP1R13B, FAM199X, MRGBP, BRF2, MED26, CLK4, CEP295, PHAF1, SND1, GSE1, AC134349.1, NFKB1, ENSG00000273345, SMAD1, RAVER2, CASP2, ZDHHC3, RAB32, WDFY2, KMT5B, PNMA2,
ENSG00000259595, CD247, ENSG00000267001, LARS2, ZBTB4, HSD17B4, CENPP, CHRND, MTG1, FTSJ1, CYB5R2, ZNF572, ANTXR2, BSN, PIP5K1C, ZNF300P1, H2BC8, PLOD2, NUP160, CNOT8, GPKOW, RPSA, STX18, ZNF273, DDHD1,
AF067845.5, GKAP1, DNAH6, BLZF1, PDHB, HERPUD2, MRPS12, VPS35L, HNRNPUL2, MED7, PPWD1, MAP7-AS1, APPBP2, BROX, EXOG, SUGT1-DT, MSMP, EAF1, CCPG1, CATSPERD, SLC41A2, ENSG00000174840, CDNF, DUSP7, GDPD5,
SGO1, RNU1-38P, PGF, ENSG00000262879, TMEM205, ENSG00000279988, ZNF593, PIP4P2, JUP, ZNF248, SLC46A3, EP300, LINC00472, DTX4, ASAH2B, TAT-AS1, IP6K1, ANKRD24, METAP1, MIR17HG, EDC4, TRIM39, ARID5B, EMILIN1, DHX40,
LMO4, ENSG00000228323, AC002470.1, CDKN2B-AS1, DYSF, AC009955.2, E2F4, ILDR2, AC087752.3, ENSG00000228043, TPGS1, KRABD3, RAB40C, KATNAL2, FLII, FAM131B, GDAP1, MIR3147HG, DNAH9, TRMT61A, CKS1B, LOC105373352, ZNF436, KIF13B, AC092295.1,
ATP5PD, ENSG00000245526, ZNF182, TMEM9, BRSK2, ACVR2A, AC007881.3, ZNF536, ENSG00000271538, AUP1, MDGA2, AC023137.1, SELENOI, ST6GALNAC2, MTIF2, NDUFAF6, HACL2, VCL, RABGAP1L, TJP2, JTB, INPP4A, LEP, CHADL, RPGRIP1L,
ZNF367, ZNF672, LAMB2, WDR1, ANKRD46, REV1, PTP4A1, ASPDH, MYO1E, ENSG00000223723, TMEM170B, DCAF6, RAP2B, PCGF3-AS1, SPAG8, RBM12B, ENSG00000254483, TRPC4AP, SGK2, RNPEPL1, NOL4L, ENSG00000279407, SPTLC1, TUBGCP6, ADAP2,
RIF1, ENSG00000258752, SERAC1, TP53BP2, LYRM1, GPAT3, BRCC3, SLC66A3, ENSG00000258665, USP16, TMEM132E, ENSG00000227398, BAG6, AXDND1, JAK1, IFT122, NSA2, ENSG00000242154, MTA2, BOK, MIR1286, YWHAG, DAB2IP, GET3, ENSG00000225264,
LYSET, AC245519.1, MCRIP2, SMAD3, SMG8, SIL1, RCCD1, BIN3, DENND2A, CNPY4, ENSG00000145391, RBBP6, ENSG00000237436, LINC01635, NIPBL, DEGS1, CACTIN-AS1, HDIP1, ZNF586, PDXP, ENSG00000261431, ENSG00000258504, DCTN3, CALCOCO1, SNAP23,
SH3PXD2A, FAT4, FIGNL1, TMEM70, RTN3, ENSG00000265008, CYSTM1, HID1, PIERCE1, ENSG00000233723, KATNAL1, SLC25A11, CRLF3, TRMT2A, ADD1, FADS3, USP4, RAB30-DT, NUDT17, ELAVL1, GPRC5B, SLC4A1AP, GCC2, TOMM70, NARF-AS2,
CTF1, MIR3181, BMS1P4, BLOC1S5-TXNDC5, AC025287.2, FIZ1, PTGES3L-AARSD1, PPP1R14B, RDH14, HAS3, RAPGEF2, ING2-DT, NOL4, MED21, MAPK1IP1L, YAE1-DT, RNF7, HIBCH, LINC03065, AL358790.1, XRCC1, ANGEL2, TUBA3FP, EPS8L1, NPC1,
ZRSR2, UBE2D1, SKIC2, SASS6, ENSG00000249378, H2AC6, ENSG00000233396, CDKL3, COPS8-DT, SYNE1, RANGRF, RAB35-AS1, ENSG00000233825, CCDC28A-AS1, SLC7A7, CRTC3-AS1, PEX3, DYNC2I2, PRRC1, PIGV, ZFAND3, SURF4, C11orf58, LOC105376805, SURF1,
PFN4, SHISA7, ITSN2, TNRC6C-AS1, ARRDC1-AS1, BCRP8, FAM135A-AS1, FAM53B, DDX27, RBBP9, AC092720.1, LIMK1, SLX9, XRRA1, AC024575.1, LRRFIP2, AKR1B1, MACROH2A1, DSCR9, CXCL16, ANAPC13, KCNA1, GRK5, RSRC2, SH3GLB1,
SF3B6, ZZEF1, SNHG12, SLC35D4, SCG3, GLS, CMIP, SSRP1, BEST1, PNPT1, PANO1, ENSG00000259424, LUC7L, ZNF189, TMBIM4, GATC, VGLL3, CEP131, ENSG00000283010, IWS1, PPIL6, ENSG00000239801, RPGR, SNRPC, MRM3,
BET1, DHX32, DLL3, AIP, CCDC144NL, SNX9, ZBTB48, GBF1, GABARAPL1, WDR7, Z95114.4, AC018761.2, ITCH, ARF1, AP1G1, TACC2, RUSC2, ENSG00000248101, TMEM135, ENSG00000263293, POLR3E, ENSG00000280233, SOS1, UQCR10, ENSG00000223725,
ENSG00000279227, POLA2, WWP2, SLC25A36, PRELID3BP5, ORMDL1, FAHD1, RNU12, PPARA, AC010504.1, AC090912.1, SEMA4C, ENSG00000283224, ZNF800, ENSG00000251450, TRIM59-IFT80, MTHFD2L, BHLHE22-AS1, THEM4, RNVU1-14, EML3, RIPOR2, YWHAH, UBN1, AC025566.1,
TVP23C-CDRT4, COX5A, OPTN, AP1G2, GIGYF2, AC004771.4, GRAMD1B, GALNT15, RAB6A, HVCN1, RBM10, ENSG00000260219, REPS1, CCDC34, ERO1B, GTF2A1, HERC1, AC073389.1, AL592166.1, LGALS8, LSM2, MVD, DPF1, EPS15-AS1, ENSG00000258633,
NSMCE4A, CLSTN2, UBQLN1, DACT3-AS1, CEP192, UBE2E2, NEU3, ENSG00000280310, ZBTB3, CTCF, DSEL-AS1, ALOX12B, SLC16A9, RNVU1-28, DPF3, EFTUD2, RN7SL452P, ROPN1L, SPIN4, HDAC2, TSHR, PTPRT, CPLANE1, TLCD3A, IMPACT,
NAA40, BTBD6, HM13, RHBDD1, PRELID1, GASK1B-AS1, AC233280.1, NIPA1, DICER1, PSMA7, ANAPC7, ELP1, TMEM219, ADCY5, NOA1, NCAM2, MPV17L, RRP7A, AC092944.1, NPAS3, CCDC66, LRRC27, PUM2, MICALL2, TUFT1,
ENSG00000281348, POLR2G, ZNF460-AS1, PPP1R12B, ENSG00000233225, CYB5R3, KCTD13, DNAJB11, TTC39B, ABCC1, COL23A1, ENSG00000158169, ENSG00000256790, ZBTB26, PPIEL, OTUB1, SYNGR2, NDUFV1-DT, PLCL1, LINC01410, ZNF84, ITPA, SLC4A8-AS1, AC097358.2, NACC2,
ENSG00000250753, NIPSNAP2, NOP10, AL161938.1, RRP7BP, ARSI, PI4KB, RPL29, PNP, SMIM14-DT, FAR1, MRPL18, ABI2, AC087392.5, CCDC30, ENSG00000264538, ZNF70, THUMPD2, BIN1, KIAA1586, ENSG00000232230, USP49, CCDC91, ENSG00000249240, TRNAU1AP,
CNTRL, MAPK14, SLMAP, LINC02851, GRID2, EIF4E, BCDIN3D, AC110769.2, PALS2, CEP120, ENSG00000277782, TBL1X, NRSN1, TMEM183A, KANK3, NSUN4, RBM26-AS1, CNGA4, ACAD11, DDX23, SCML2, ENSG00000267173, CSTF2T, L3MBTL4, ZNF529-AS1,
HIST2H2BB, NT5DC1, UTP20, ENSG00000242242, MAP4K3, ZNF491, KIAA1614, AL359182.1, LYPD6, RALGPS1, TASP1, CRCP, CPB1, KANK1, ALDH16A1, ATG7, POLR1G, ARIH1, PTRH2, LEPROTL1, TTC41P, EIF6, C19orf12, UBR3, ZNF570,
YWHAE, SHFL, ZNF347, CACNB3, HIST1H3B, LINC01550, KAT14, UVSSA, PDCD4, AC139149.1, ENSG00000276087, PPP2R3C, HMX1, MFSD6, ENSG00000251131, ENSG00000203497, SHISA5, ZNF34, TMEM131L, MRPL46, PRKRA, CUTC, UTP6, GUF1, PLEKHA6,
KIF22, PHPT1, PPM1F, STK4, NBPF25P, ENSG00000276784, RNVU1-21, PHLDB2, SLC22A5, RRS1-DT, GAA, GARRE1, KPNA1, ISCU, USP47, BPHL, LATS1, AKNA, ATRAID, GABPA, RIC8B, SPRYD4, FGF14-IT1, CCDC14, DMRTA2,
APBB1, RAB26, OGFR-AS1, IRF2-DT, INSIG1, BSN-DT, SEPTIN1, G0S2, MSRB1, AIRIM, ENSG00000267751, DNAJC12, FMNL3, FBXL3, VWA8, FAM50A, MPST, NOS1AP, POLR2I, PTRH1, PTGDS, PLXDC1, GPS2, STX8, ATP2B2,
CABLES2, MROH1, ANP32E, ENSG00000260572, CENPQ, SLC16A2, CAP1, NEDD4L, STRADA, NAA60, SERPINB6, SAXO1, C1orf50, SNAPC2, ZNF721, TKFC, RNVU1-27, HDDC3, ARPC5L, SAXO6, SLC10A7, TP73-AS2, AL049796.1, LDOC1, ENSG00000278050,
TTC31, CES4A, ANKRD36, QPRT, AC011462.4, C7orf57, ADD2, SEMA6A, ZNF251, ZNF365, TTI1, ENSG00000260093, JTB-DT, HCN1, ZNF416, DCBLD1, CC2D1B, WASHC3, SDF2, LOC107984827, PDCL3, ACYP1, EEF2KMT, RGL2, NDST1,
FXYD7, AMZ1, MIR4470, PHLDA3, FAM133A, SCRIB, CTBP1-AS, KLHL22, FGF1, TPPP3, HDAC4, TMEM63B, APPL2, ENSG00000260285, ACOT8, RN7SL525P, AP2S1, ZCCHC2, AC007728.3, ZNF236, ENSG00000272476, TMEM117, SNX25P1, CDC42, NDUFS5,
ENSG00000188185, SCARNA16, SSBP3P5, HSPB2, ITK, PKD1, SPACA6, NAE1, JOSD1, RIOK3, CAGE1, LRFN2, EBNA1BP2, SLC35D1, PTH1R, APRT, PDE7A, FA2H, ENSG00000258691, CFAP58, ENDOG, LRRC57, MTRF1, MIR6081, ATP5MK,
LMNA, FBXO25, ENSG00000273297, OSMR, LAPTM4A, AC009271.1, CRYBB2P1, PPA1, FBXL15, EXOC6, NDE1, CDT1, GPR17, WDFY3-AS2, BDP1, ENSG00000233937, ENSG00000261423, TMEM18, ISL2, POLE2, AC008115.1, ENSG00000261420, RNF13, AQP6, MIPOL1,
CINP, PATL1-DT, XRCC5, AASDH, ELOVL1, RESF1, KIF2A, ENSG00000260170, AP4B1, MTERF3, KLHL18, ENSG00000255508, SORBS1, SSX2IP, EOGT, MAPT-IT1, CEP135, ENSG00000223896, ENSG00000244619, PCNX1, MLX, C11orf68, AL118522.1, FBRS, MEF2C-AS2,
MATCAP2, ENSG00000267022, UBXN8, HADHB, MTCL1, ZNF512, VARS1, GLMP, WDR11-DT, GSTM4, LDAH, PIP4K2B, IMP3, HEXD, B4GALT5, DIRAS2, PPP2R5D, CISH, JMJD8, WDR19, PARP16, FANCL, WDR35-DT
